Organism: Sus scrofa
Source: Gene Ontology annotations
Aspect: cellular component
Evidence codes: IBA biological aspect of ancestor

Genes annotated directly (1):
- BCL2L11 (BCL2 like 11): part of, IBA

GO term: BIM-BCL-2 complex
A heterodimeric protein complex consisting of BIM and BCL-2, members of the Bcl-2 family of anti- and proapoptotic regulators.
Identifier: GO:0097141
Parent terms: is a Bcl-2 family protein complex
